GO term: constitutive heterochromatin formation
Species: Aspergillus nidulans FGSC A4
Database: Gene Ontology annotations
Description: The compaction of chromatin into heterochromatin, a conformation that is refractory to transcription and in that involves the methylation of histone H3K9. Constitutive heterochromatin cannot be converted back to euchromatin, the transcriptionally-active conformation.
Identifier: GO:0140719
Synonyms: constitutive heterochromatin assembly
Parent terms: is a heterochromatin formation
Child terms with annotated genes: DNA methylation-dependent constitutive heterochromatin formation (2); silent mating-type cassette heterochromatin formation (13); pericentric heterochromatin formation (6); subtelomeric heterochromatin formation (19)
Aspect: biological process
Evidence codes: IEA electronic annotation

Genes annotated directly (1):
- pob3: involved in, IEA

Further genes annotated to more specific terms (26):
hat1, ANIA_04239, skpA, ANIA_02973, htz1, adaB, ANIA_10497, yaf9, ANIA_01635, aof2, hdaA, dot1, ANIA_01219, ANIA_04862, ANIA_07303, ANIA_00808, ANIA_00226, ANIA_05992, ANIA_10089, ANIA_09116, asf1, ANIA_03451, AN1226, ANIA_06828, AN10449,
ANIA_01504
